Set: RIG-I signaling pathway (GO:0039529)
Species: Danio rerio
Database: FishEnrichr library GO Biological Process GeneRIF Predicted zscore
Set type: genes predicted for the term from their co-expression with genes already linked to it

Genes (60):
ahr2, aldh1l1, ar, atp1a1a.5, cavin1b, ccr7, cd180, cisha, cxcr4b, dio1, egfra, elovl5, erbb3b, esr2b, fgf20b, fosl2, gars1, gba1, gpr183a, hnf1ba, ifng1r, igfbp3, il1b, il6st, il7r,
inpp5d, kdm6al, lhcgr, loxl3b, lyn, mboat4, mef2aa, myo1cb, nfkb2, ocrl, pdlim5a, pkz, ponzr1, rgs2, rnf152, rnf213a, slc12a3, slc16a7, slc4a2a, slc7a7, slc9a3.2, socs1a, socs3a, spast, stat6,
sting1, tgfb1a, ticam1, tm4sf5, tnfb, tnfrsf1a, trpv1, wasb, wnt2bb, zap70
